Organism: Homo sapiens
Source: Rat Genome Database Pathway Ontology annotations
Evidence codes: EXP inferred from experiment

Genes annotated directly: EXP from SMPDB (19):
MARS1 AHCY MAT2B MSRB3 CTH BHMT MSRB2 AMD1 CHDH IL4I1 CBS MAT2A SRM MTAP DNMT1 MTR MTHFR SHMT1 MTFMT

Pathway: hypermethioninemia pathway
A condition resulting from alterations in the methionine cycle/metabolism.
Identifier: PW:0002471
Synonyms: hypermethioninemia disease pathway
Parent terms: is a inborn error of amino acid metabolism pathway
